# glycero-3-phosphocholine acyltransferase activity

Organism: Schizosaccharomyces pombe
Source: Gene Ontology annotations
Aspect: molecular function
Evidence codes: IEA electronic annotation; ISO sequence orthology; ISS sequence or structural similarity

Catalysis of the reaction:acyl-CoA + glycerophosphocholine = CoA + 1-acyl-sn-glycero-3-phosphocholine.

Genes annotated directly (1):
- gpc1 (transporter): enables, ISO; ISS; IEA

Identifier: GO:0106158
Synonyms: glycerophosphocholine O-acyltransferase activity; GPACT activity
Parent terms: is a acyltransferase activity, transferring groups other than amino-acyl groups
